Transcription factor: ZNF613 (zinc finger protein 613)
Species: Homo sapiens
Database: ChEA3, Enrichr query co-occurrence library
Content: the 300 genes that most often appear with the factor in gene lists submitted for enrichment analysis

Co-occurring genes (299):
EGR1 ZNF350 ZNF615 BHLHE40 ZNF649 NCOA3 HOOK2 AURKB LRIG1 PXDN ZNF614 IFIT2 GDF15 CHEK2 ZNF480 MLF2 FOS MRTFA HOOK1 CADPS2 CXCL10 IFIT3 ARID5B CELSR1 ID3
ZNF577 PMEPA1 ZNF260 ZNF616 SGK1 CITED2 DDIT4 FANCA ZNF701 ZNF91 ZNF134 ZNF432 ZNF606 ZNF416 RGS2 NIBAN1 SERPINB8 ID1 CCNG2 KIF5C POLR1G CSTB ID2 JUN CHD6
TP53INP1 COLEC11 DUSP5 ZNF226 ZNF585B EFNA2 KLF4 TINAGL1 MYC BAMBI ZNF573 NDRG1 ZNF253 PLPPR3 CXCR4 PBX1 TXNIP RIGI ADM BCL6 NEDD4L FZD9 IFIT1 ZNF470 TGIF1
ZNF845 ZNF345 ARFGEF3 ZNF83 FLNB SESN1 ANXA1 POLR1B STEAP1 ZNF28 PTP4A3 DUSP12 IER3 ZNF329 AASS POPDC1 ZNF675 ATF3 ARRDC4 ZNF254 ZFP82 SOX4 PMAIP1 ZNF189 ZNF426
CPA4 OASL ZFP30 DDIT3 ADRB2 ZNF627 PDPK1 HERC5 H1-0 MAP7 ZNF551 PTGS2 PKN1 ZNF570 ZNF682 TRIB1 CDKN1A DDR2 IRS2 RETREG1 ZNF566 ZNF585A ZNF268 ZNF493 CCN2
LCN2 GNPDA1 TSC22D1 KLHL24 ZNF468 ZNF567 CEBPB ABCA1 ANXA3 ZNF180 ZNF14 ZNF605 ZNF320 ZNF100 ISG20 FNBP1L GBP2 KRCC1 SOCS2 C3 PLPP6 ZNF429 TFPI ST3GAL5 ZFP36
TSC22D3 IRF1 PARP14 ZNF583 THBS1 VCAN FEM1C ZNF420 ZNF528 ZNF461 HHAT LPAR1 NFIB FZR1 NRIP1 ABCG1 ZNF836 JARID2 EFNA1 SLC2A3 RHOU PCDHB16 NCOA7 TC2N TRIB2
MX1 ZNF234 ZNF43 GALNT3 TRAF3 RBM47 EDN1 ARHGAP42 ZNF222 ICAM1 NFKBIA TMPRSS2 ZNF302 CTDSP2 PFKFB3 DPP4 PRNP LGALS12 LPAR6 PDE9A CREM ZNF85 FN1 BIRC3 AKR1B1
PPM1H SLFN5 PLK2 SMIM29 ZNF93 ZNF780B ZNF772 ZNF544 SAMD9L CGNL1 OSER1 H2AC6 VLDLR OLFM1 NMI NR4A2 MELTF HPSE HOMER2 DUSP4 ZBTB20 SLC22A5 ZNF239 ZNF594 OAS1
PLCB1 SLC27A2 SYTL2 XAF1 GCNT2 KLF6 ZNF160 ZNF107 PRKCQ IFIH1 DHCR24 REPS2 SLC7A8 FBXO32 LCOR AKR1C3 H2BC5 ZNF266 RGS18 VAV3 NFE2L3 TMC4 CADM1 MEF2C GADD45G
ABCC4 BASP1 GRHL2 BIK ST6GAL1 FKBP5 ABCB1 TM7SF2 ZNF607 ZNF626 ZNF600 DNPEP JUNB RIN2 SLC7A11 TNFSF10 DNAJB6 ZFP14 CRISPLD2 CERS4 CCL2 GMPR PIK3R1 SATB1 ZNF141
ZNF850 ZNF285 DUSP10 STAT1 VSIG2 PHLDA1 B3GNT2 IFRD1 ARRDC3 CEBPD PLA2G7 CYP1B1 ZNF780A CREB3L4 CENPE ZNF112 CCND1 DLEC1 DPYSL2 ZNF274 DAPK1 FHL2 IFI44 ZNF462
